phospholipid biosynthetic process
Saccharomyces cerevisiae S288C, Gene Ontology annotations

The chemical reactions and pathways resulting in the formation of a phospholipid, a lipid containing phosphoric acid as a mono- or diester.

Identifier: GO:0008654
Synonyms: phospholipid anabolism; phospholipid biosynthesis; phospholipid formation; phospholipid synthesis
Parent terms: is a phospholipid metabolic process; is a lipid biosynthetic process; is a organophosphate biosynthetic process
Child terms with annotated genes: isopentenyl diphosphate biosynthetic process (4); geranyl diphosphate biosynthetic process (2); geranylgeranyl diphosphate biosynthetic process (1); dolichyl monophosphate biosynthetic process (5); trans, trans-farnesyl diphosphate biosynthetic process (3); glycerophospholipid biosynthetic process (87); dimethylallyl diphosphate biosynthetic process (1); mannosyl-inositol phosphorylceramide biosynthetic process (2); dolichol phosphate mannose biosynthetic process (3)
Aspect: biological process
Evidence codes: IBA biological aspect of ancestor; IDA direct assay; IEA electronic annotation; IGI genetic interaction; IMP mutant phenotype; ISS sequence or structural similarity; RCA reviewed computational analysis

Genes annotated directly (17):
- DPM1 (dolichyl-phosphate beta-D-mannosyltransferase): involved in, IEA
- GPT2 (bifunctional glycerol-3-phosphate/glycerone-phosphate O-acyltransferase GPT2): involved in, IDA PMID:11544256; IMP PMID:11544256; IBA; RCA
- INO1 (inositol-3-phosphate synthase INO1): involved in, IEA
- INO2 (Ino2p): involved in, IDA PMID:7862526; IMP PMID:8125958
- INO4 (Ino4p): involved in, IMP PMID:2834106; IDA PMID:7862526
- MUM3 (Mum3p): involved in, ISS PMID:9259571
- OPI1 (transcriptional regulator OPI1): involved in, IMP PMID:1985968; IBA
- PAH1 (phosphatidate phosphatase PAH1): involved in, IMP PMID:16467296; IMP PMID:17971454; IMP PMID:35026226
- PDR16 (phosphatidylinositol transporter): involved in, IGI with PDR17 PMID:9890948; IEA
- PDR17 (phosphatidylinositol transporter): involved in, IGI with PDR16 PMID:9890948; IEA
- SCS2 (phosphatidylinositol-binding protein SCS2): involved in, IMP PMID:12761300; IGI with HAC1 PMID:8537323; IMP PMID:9537365
- SCS22 (phospholipid metabolism-regulating protein SCS22): involved in, IGI with SCS2 PMID:15668246
- SCS3 (fatty acyl-CoA diphosphatase): involved in, IMP PMID:22927826; IEA
- SCT1 (bifunctional glycerol-3-phosphate/glycerone-phosphate O-acyltransferase SCT1): involved in, IMP PMID:11544256; IBA; RCA
- TAZ1 (lysophosphatidylcholine acyltransferase): involved in, IMP PMID:14651618; IMP PMID:15588229
- URA7 (CTP synthase URA7): involved in, IMP PMID:9668079
- YFT2 (Yft2p): involved in, IMP PMID:22927826; IEA

Genes annotated directly: involved in, RCA (12):
GPD1 GPD2 ECT1 CHO2 EKI1 CKI1 PCT1 GEP4 OPI3 PGS1 CDS1 AYR1

Genes annotated directly: involved in, IEA; RCA (8):
- CHO1 (CDP-diacylglycerol-serine O-phosphatidyltransferase)
- CPT1 (diacylglycerol cholinephosphotransferase)
- CRD1 (cardiolipin synthase)
- EPT1 (bifunctional diacylglycerol cholinephosphotransferase/ethanolaminephosphotransferase)
- PIS1 (CDP-diacylglycerol--inositol 3-phosphatidyltransferase)
- PSD1 (phosphatidylserine decarboxylase 1)
- PSD2 (phosphatidylserine decarboxylase 2)
- SLC1 (1-acylglycerol-3-phosphate O-acyltransferase SLC1)

Complexes and other annotated entities (1):
- INO2-INO4 transcription activation complex: involved in, IDA PMID:7862526

Further genes annotated to more specific terms (79):
- TAM41 (putative phosphatidate cytidylyltransferase)
- SPT14 (phosphatidylinositol N-acetylglucosaminyltransferase SPT14)
- ERG20 (bifunctional (2E,6E)-farnesyl diphosphate synthase/dimethylallyltranstransferase)
- PBN1 (Pbn1p)
- GAA1 (GPI-anchor transamidase subunit GAA1)
- SEC53 (phosphomannomutase SEC53)
- SAH1 (adenosylhomocysteinase)
- GPI14 (glycosylphosphatidylinositol-alpha 1,4 mannosyltransferase I)
- CSH1 (mannosylinositol phosphorylceramide synthase catalytic subunit CSH1)
- GPI16 (GPI-anchor transamidase subunit GPI16)
- SAC1 (phosphatidylinositol-3-phosphatase SAC1)
- GPI17 (GPI-anchor transamidase GPI17)
- DFG10 (putative polyprenol reductase)
- ERG12 (mevalonate kinase)
- YKR070W (uncharacterized protein)
- GUP1 (O-acyltransferase)
- LAS21 (mannose-ethanolamine phosphotransferase LAS21)
- SUR1 (mannosylinositol phosphorylceramide synthase catalytic subunit SUR1)
- TED1 (Ted1p)
- GPI18 (GPI-anchor transamidase GPI18)
- PIK1 (1-phosphatidylinositol 4-kinase)
- PER1 (Per1p)
- DGK1 (diacylglycerol kinase)
- ARG82 (inositol polyphosphate multikinase)
- GPI11 (mannose-ethanolamine phosphotransferase GPI11)
- MCD4 (mannose-ethanolamine phosphotransferase MCD4)
- RER2 (ditrans,polycis-polyprenyl diphosphate synthase)
- ICT1 (lysophosphatidic acid acyltransferase ICT1)
- VPS38 (Vps38p)
- CMD1 (calmodulin)
- ALE1 (lysophospholipid acyltransferase)
- SMP3 (glycosylphosphatidylinositol-alpha 1,2 mannosyltransferase)
- BTS1 (farnesyltranstransferase)
- PGA1 (Pga1p)
- DPM2 (dolichol phosphate-mannose biosynthesis regulatory proteins DPM2)
- KCS1 (inositol polyphosphate kinase KCS1)
- ATG14 (Atg14p)
- GPC1 (glycerophosphocholine acyltransferase)
- IDI1 (isopentenyl-diphosphate delta-isomerase IDI1)
- GAB1 (GPI-anchor transamidase subunit GAB1)
- SPO14 (phospholipase D)
- INP52 (phosphatidylinositol-3-/phosphoinositide 5-phosphatase INP52)
- CDC1 (putative lipid phosphatase CDC1)
- SEC59 (dolichol kinase)
- ERI1 (Eri1p)
- CLD1 (carboxylic ester hydrolase)
- GPI8 (GPI-anchor transamidase)
- KAP95 (karyopherin beta)
- NUS1 (ditrans,polycis-polyprenyl diphosphate synthase)
- MVD1 (diphosphomevalonate decarboxylase MVD1)
- FAB1 (1-phosphatidylinositol-3-phosphate 5-kinase)
- VPS15 (ubiquitin-binding serine/threonine protein kinase VPS15)
- GWT1 (glucosaminyl-phosphotidylinositol O-acyltransferase)
- ATG38 (Atg38p)
- GPI19 (phosphatidylinositol N-acetylglucosaminyltransferase GPI19)
- GPI10 (putative glycosylphosphatidylinositol-alpha 1,2 mannosyltransferase)
- FIG4 (phosphatidylinositol-3,5-bisphosphate 5-phosphatase)
- GPI13 (mannose-ethanolamine phosphotransferase GPI13)
- LSB6 (1-phosphatidylinositol 4-kinase LSB6)
- INP51 (phosphoinositide 5-phosphatase INP51)
- GUP2 (putative O-acyltransferase)
- CWH43 (Cwh43p)
- STT4 (1-phosphatidylinositol 4-kinase STT4)
- GPI12 (N-acetylglucosaminylphosphatidylinositol deacetylase)
- GPI15 (phosphatidylinositol N-acetylglucosaminyltransferase GPI15)
- GPI2 (phosphatidylinositol N-acetylglucosaminyltransferase)
- VPS34 (phosphatidylinositol 3-kinase VPS34)
- INP54 (phosphoinositide 5-phosphatase INP54)
- ECM18 (alpha/beta hydrolase family protein)
- GPI1 (phosphatidylinositol N-acetylglucosaminyltransferase)
- ARV1 (sterol homeostasis protein ARV1)
- MLG1 (putative acyltransferase)
- ERG8 (phosphomevalonate kinase)
- MSS4 (1-phosphatidylinositol-4-phosphate 5-kinase)
- SRT1 (ditrans,polycis-polyprenyl diphosphate synthase)
- INP53 (phosphatidylinositol-3-/phosphoinositide 5-phosphatase INP53)
- VAC14 (Vac14p)
- YMR1 (phosphatidylinositol-3-phosphatase YMR1)
- VPS30 (beclin 1)
